GO term: sterol metabolic process
Species: Danio rerio
Database: Gene Ontology annotations
Description: The chemical reactions and pathways involving sterols, steroids with one or more hydroxyl groups and a hydrocarbon side-chain in the molecule.
Identifier: GO:0016125
Synonyms: sterol metabolism
Parent terms: is a steroid metabolic process
Child terms with annotated genes: cholesterol metabolic process (29); sterol biosynthetic process (11); sterol catabolic process (4); zymosterol metabolic process (4)
Aspect: biological process
Evidence codes: IEA electronic annotation

Genes annotated directly (1):
- gba1 (glucosylceramidase beta 1): involved in, IEA

Further genes annotated to more specific terms (31):
- fdft1 (farnesyl-diphosphate farnesyltransferase 1)
- cyp27a3 (cytochrome P450 family 27 subfamily A member 3)
- cyp7a1 (cytochrome P450 family 7 subfamily A member 1)
- cyp46a1.2 (cytochrome P450 family 46 subfamily A member 1, tandem duplicate 2)
- msmo1 (methylsterol monooxygenase 1)
- soat1 (sterol O-acyltransferase 1)
- cyp27a1.1 (cytochrome P450, family 27, subfamily A, polypeptide 1.1)
- ch25h (cholesterol 25-hydroxylase)
- apoa1b (apolipoprotein A1b)
- apoeb (apolipoprotein Eb)
- lcat (lecithin-cholesterol acyltransferase)
- sqleb (squalene epoxidase b)
- zgc:162608 (zgc:162608)
- zgc:92275 (zgc:92275)
- mvda (mevalonate (diphospho) decarboxylase a)
- ch25hl1.1 (cholesterol 25-hydroxylase like 1, tandem duplicate 1)
- apof (apolipoprotein F)
- star (steroidogenic acute regulatory protein)
- insig1 (insulin induced gene 1)
- lipeb (lipase E, hormone sensitive type b)
- ch25hl1.2 (cholesterol 25-hydroxylase like 1, tandem duplicate 2)
- lipea (lipase E, hormone sensitive type a)
- cyp27a1.4 (cytochrome P450, family 27, subfamily A, polypeptide 1, gene 4)
- cyp46a1.3 (cytochrome P450 family 46 subfamily A member 1, tandem duplicate 3)
- cyp46a1.5 (cytochrome P450, family 46, subfamily A, polypeptide 1, tandem duplicate 5)
- dhcr7 (7-dehydrocholesterol reductase)
- cyp11a1.2 (cytochrome P450 family 11 subfamily A member 1, tandem duplicate 2)
- fdxr (ferredoxin reductase)
- apoa1a (apolipoprotein A1a)
- si:ch1073-429i10.1 (si:ch1073-429i10.1)
- cyp27a2 (cytochrome P450 family 27 subfamily A member 2)
